7q11.23 duplication syndrome
Homo sapiens, DISEASES (Jensen lab), knowledge channel; confidence from 1 to 5

A chromosomal duplication syndrome that is characterized by motor, speech and language delay, behavior problems, intellectual disability, low muscle tone (hypotonia), an increased head circumference (macrocephaly), facial dysmorphism, seizures, brain abnormalities, and heart defects such as enlargement of the blood vessel that carries blood from the heart to the rest of the body (aortic dilatation) and that has material basis in an extra copy of a region of the long arm of chromosome 7.

Identifier: DOID:0080926
Synonyms: 7q11.23 microduplication syndrome; chromosome 7q11.23 duplication syndrome; WBS duplication syndrome; William-Beuren region duplication syndrome; Williams-Beuren region duplication syndrome
Parent terms: is a chromosomal duplication syndrome; is a Williams-Beuren syndrome

Genes annotated directly (2):
- ELN (elastin): confidence 5, MedlinePlus
- GTF2I (general transcription factor IIi): confidence 5, MedlinePlus
